Organism: Homo sapiens
Source: Gene Ontology annotations
Aspect: molecular function
Evidence codes: EXP inferred from experiment; IBA biological aspect of ancestor; IEA electronic annotation; TAS traceable author statement

Genes annotated directly (2):
- ADA: enables, EXP PMID:2166947; EXP PMID:2783588; EXP PMID:3182793; TAS; 1 more
- RIDA: enables, IBA

Genes annotated directly: enables, IEA (5):
AMPD2, MAPDA, ADA2, AMPD1, AMPD3

Further genes annotated to more specific terms (25):
ADAD1 ADAD2 ADAR ADARB1 ADARB2 ADAT1 ADAT2 AICDA APOBEC1 APOBEC2 APOBEC3A APOBEC3B APOBEC3C APOBEC3D APOBEC3F APOBEC3G APOBEC3H CDA CDADC1 DCTD GDA GNPDA1 GNPDA2 LACC1 ZBP1

GO term: deaminase activity
Catalysis of the removal of an amino group from a substrate, producing a substituted or nonsubstituted ammonia (NH4+/NH2R).
Identifier: GO:0019239
Parent terms: is a hydrolase activity, acting on carbon-nitrogen (but not peptide) bonds
Child terms with annotated genes: double-stranded RNA adenosine deaminase activity (5); adenosine deaminase activity (11); cytidine deaminase activity (12); dCMP deaminase activity (2); glucosamine-6-phosphate deaminase activity (2); dCTP deaminase activity (2); guanine deaminase activity (1); 2'-deoxyadenosine deaminase activity (1); adenosine-phosphate deaminase activity (3); N6-methyl-AMP deaminase activity (1); 2-iminobutanoate/2-iminopropanoate deaminase activity (1)
